Set: cortical actin cytoskeleton
Species: Homo sapiens
Database: Harmonizome dataset COMPARTMENTS Curated Protein Localization Evidence Scores
Description: The portion of the actin cytoskeleton, comprising filamentous actin and associated proteins, that lies just beneath the plasma membrane. (Gene Ontology, GO_0030864)
Set type: cellular component
Association: protein-cellular component associations by integrating evidence from manual literature curation
Measurement: association by literature curation

Genes (35):
MYO1A LANCL2 ACTR2 CORO1A SPTBN2 SPTBN4 SPTBN5 LLGL1 SLC2A1 EPB41 LASP1 SPTAN1 CAPN2 EPB41L2 GYS2 SPTB SPTA1 PLEKHH2 SPTBN1 MYADM TRPV4 DSTN MYO1F WASL SHROOM4
SCNN1A MLPH CFL1 MED28 PPP1R9B PPP1R9A NF2 KNCN CALD1 CAP1
